microRNA set: positive regulation of lipoprotein metabolic process (GO:0050747)
Species: Mus musculus
Database: miEAA, GO Annotations indirect mature

microRNAs (1):
mmu-miR-124-3p
